Transcription factor: ZKSCAN5 (zinc finger with KRAB and SCAN domains 5)
Species: Homo sapiens
Database: ChEA3 tissue library, retina
Content: genes co-expressed with the factor in samples of this tissue

Co-expressed genes (300):
ITIH4, ZBTB49, DPY19L1P2, TYW2, AACSP1, RAD52, SLC6A19, ASB14, GS1-124K5.2, RP11-668G10.2, ZNF501, RP11-43F13.1, AP000866.1, POLHP1, FOLH1, RAD51AP1P1, GXYLT1P4, KCNH8, RP11-365F18.3, RP11-54P19.1, MAGEB10, CROCCP2, RPL23AP23, CTC-830E23.1, RP11-613H2.1,
FAM27E3, RP11-777B9.1, FTH1P25, VN1R2, ANO3, AC002543.2, KLF3P1, RP11-8L18.2, SPMIP2, OR1F12P, PBLD, OR7E59P, TSBP1, RP11-787P24.4, MINAR2, AC016909.2, MTCO1P42, SSUH2, CACYBPP1, RP1-228P16.7, RP11-23J9.7, TRIM26BP, RP11-17E4.1, COX5BP3, DDX11L16,
APIP, PTPN20CP, RP11-241F15.3, MDS2, RP1-27O5.3, NYAP2, SCB-64M4.1, CHRND, AC093826.1, SLC7A9, RP11-169K17.2, OR2D3, PHACTR2P1, RP5-828K20.1, ODCP, FAM86B1, ZFP82, RP1-92C4.1, CIROZ, EIF4A2P2, CLEC1B, IQCH, RPEP3, LDHBP3, CDCA4P4,
AC092159.1, NPHP1, CDHR2, TMPRSS11GP, RP11-339B9.1, A1CF, RP4-801G22.3, RP11-831F12.3, CCR6, CYP4F62P, TEX56P, RP11-358D17.1, CFL1P3, OR51I2, RP11-667M19.5, ASS1P12, HBG1, HARBI1, ZNF346, OR1H1P, ALG1L2, RP5-979D14.1, SSX13P, AC018512.1, RP11-119H12.3,
RP11-114G11.3, IGHVII-20-3, PHOX2B, ADAM20P1, VPS26BP1, SLIRP-OT1, SETP11, AL133244.1, TCP11X1, SPATA31G1, RP11-224O19.5, ALG1L8P, RP11-666A1.7, SLC35F3, MAP2K4P1, USP29, GYPB, RP11-12A20.6, LDHBP1, AC007899.3, SNAI1P1, ELOCP33, OR2L3, RP11-18O15.1, RP11-345E19.2,
RP11-1109M24.7, BP-2189O9.2, MIOX, THUMPD3P1, DMC1, AC108868.3, NDE1P2, FTLP6, AC131263.1, NF1P4, GPR139, CLEC6A, RP11-728K20.1, GAL3ST1, CTC-280C13.1, AC007238.1, FCRL6, XRCC6P4, RPS2P44, RP11-167N4.5, GJA10, AKR1C6P, CIMAP2, RP5-964H19.2, MTND4P26,
LARP1P1, CTB-152G17.4, DUXAP5, FAM90A17, RP11-566K19.5, RP4-673D20.3, NPIPB6, CTD-2012J19.1, PARP11, MRPS36P2, OVCH1, GALNTL6, OR2B6, RP11-168P6.2, EFCAB8, VIL1, C8orf74, TEX38, KLRC1, ATP8A2P3, RP11-343B22.2, OR5AK4P, SEPTIN12, IL12B, TRPV5,
DNAJA1P4, CTD-2049O17.1, RP11-544A12.5, RP11-382D8.3, RP4-816N1.8, SP7, NF1P6, CTD-2353N24.1, FCRL4, RP11-108B14.4, RNGTTP1, RP11-293B7.1, SOFU1, RPL26P31, ASTL, SLC5A12, OR1J1, RP11-468N14.09, ASGR2, SNRPGP12, CTD-2272G21.1, SPZ1, TTBK1, SOST, TSGA13,
NEPNP, API5P2, GRID2, RP11-477J21.2, RP11-386M24.1, AC019097.7, CHRNA9, AC016629.7, C6orf163, OR4F5, ERP27, RP11-397G17.1, RP11-416L21.1, RP11-548K12.12, HMGB3P14, MRPL50P2, C19orf84, RPSAP34, C3orf86P, NPM1P11, DPEP2, RP11-32B5.2, DNAJA1P6, CH17-132F21.4, AC008850.3,
AL662852.1, AL929561.1, BX248413.1, CR388407.1, CR547123.1, CR933783.1, RP11-10L12.1, CLEC4C, RP11-216M21.4, ACOT12, RP11-1072N2.2, Z98941.1, HNRNPA1P37, CTD-2014N11.3, FAM209B, MTCO2P1, REG3G, CALHM1, S100Z, ALLC, GPBAR1, ERVV-1, PCMTD1P1, CYP2C18, NF1P10,
HSPE1P14, CMB9-14B22.1, RP11-169K19.1, ARL2BPP6, OR5B1P, VN1R34P, SSX4, SSX4B, AWAT1, LARP7P4, SYF2P1, KRT25, IL13, RP11-654F3.1, MTND1P18, CD1B, TAAR9, RP11-1J11.1, BNIP3P41, MTND2P14, RP11-613F22.7, RP11-459O16.7, CTD-2561J22.1, RP11-393B14.2, RP11-101K23.1,
PRAMEF20, PRPF19P1, RP3-428A13.1, RP11-172C16.4, PRKACG, MAPRE1P3, MRPS15P1, AC013269.5, TTC24, AC005094.2, AP000593.6, JADE1, HNRNPA1P71, CTD-2319I12.9, RP11-576N17.4, MAGEB18, MTND3P17, CBY2, ARL2BPP7, RP11-212J19.1, RESP18, IGKV1OR2-2, GAPDHP27, APOH, Z95114.7
